Phenotype: trunk neural crest
Species: Danio rerio
Database: ZFIN single-gene phenotypes, by affected structure or process
Description: Neural crest that is part of the trunk.
Identifier: ZFA:0001024
Parent terms: is a neural crest
Child terms with annotated genes: migratory trunk neural crest (1); trunk neural crest cell (11)
Aspect: zebrafish anatomy

Genes whose perturbation gives this phenotype (1):
- cygb1 (cytoglobin 1): (decreased amount) cygb1<sud20/sud20> (RW) ZDB-PUB-201229-21; (decreased distribution) cygb1<sud20/sud20> (RW) ZDB-PUB-201229-21

Further genes annotated to more specific terms (11):
- arl6ip1 (ARL6 interacting reticulophagy regulator 1)
- bmp7a (bone morphogenetic protein 7a)
- cdx4 (caudal type homeobox 4)
- kitlga (kit ligand a)
- lef1 (lymphoid enhancer binding factor 1)
- mmp17b (matrix metallopeptidase 17b)
- nrarpa (NOTCH regulated ankyrin repeat protein a)
- pard3ab (par-3 family cell polarity regulator alpha, b)
- pax3a (paired box 3a)
- sh3pxd2aa (SH3 and PX domains 2Aa)
- smad5 (SMAD family member 5)
